# GO0005041 low density lipoprotein receptor activity

Organism: Mus musculus
Source: miEAA, miRWalk GO mature

microRNAs (6):
- mmu-miR-15a-5p
- mmu-miR-181a-5p
- mmu-miR-19b-3p
- mmu-miR-223-3p
- mmu-miR-301b-3p
- mmu-miR-30e-5p
